# TFAP2E (transcription factor AP-2 epsilon)

Organism: Homo sapiens
Source: ChEA3 tissue library, cervix
Content: genes co-expressed with the factor in samples of this tissue

Co-expressed genes (300):
SF3A3P2, RP11-167N24.3, SPDYE2, SH3BP5, TRIM17, SPDYE22P, RP11-588H23.5, RP11-834C11.7, VSTM2B, CIMIP2B, RP11-46A10.6, WFDC12, SCMH1, RP11-274B21.2, RP11-212D19.5, RP4-758J24.4, MT1P3, PBX2, KDM4A, RP11-384K6.6, LRRC38, ASNSP6, HCG9P5, SCG3, LDHAL6FP,
SATB2, MARK2P9, EPB41, CAMK1D, RHOBTB2, RP11-385D13.1, AC068491.3, RCVRN, SPDYE21, HPR, PTPRT, AC068279.3, ADGRD1, RP13-685P2.7, ANKRD20A19P, SLC13A4, DENND2B, APOA1, RP5-1073F15.1, FBXO10, AC007326.1, ABC13-47488600E17.1, MTCO1P46, PPP3R2, FSTL4,
RP11-46A10.8, AC002400.1, CYCSP52, GPR162, RGP1, PLN, KRT86, MTCO2P1, SLCO2A1, TEX38, PP2D1, KRT17P7, MYOM3, SRRM2, POGZ, RPL12P20, MINDY4, MARK3P3, CNIH2, NPPA, KIAA1614, CHCHD4P3, HNRNPCP7, UCP3, RP11-81B10.2,
GLIS2, CHODL, CYCSP11, KCNIP3, MTND1P3, DRP2, INSRR, F10, MYOCD, RP11-12A20.11, AVPR2, MRPL35P1, C1orf146, HNRNPA1P14, ITGB1BP2, AC131056.6, ZNF629, AADACL3, KCTD21, RP11-243J16.8, DMBT1, RLIMP2, NLRP6, ANO7, CAV3,
RP11-427P5.3, RPS2P41, ALG1L2, PRPS1P2, GABRB2, WNK1, RP11-764I5.1, WDTC1, AC013410.1, RP11-927P21.12, IKZF4, RP3-407E4.3, AC083862.6, COLEC10, ZSCAN5DP, ARL5AP2, ATP5MC1P6, DUX4, BP-2171C21.5, MYL6P2, GGA2, AURKC, ZNF29P, AC013286.1, RP11-692E14.1,
CTC-493P15.2, TCEA1P4, TBCAP2, BANF1P1, RP11-927P21.6, RP11-667M19.5, FABP5P15, MIPEPP1, RP4-581O6.1, AC013410.2, ATP5MFP6, IGKV1OR2-108, RP11-11N6.1, H3P26, SPDYE3, RP11-302M6.4, RP11-95J11.1, ANGPTL8, MTND4LP9, EIF4HP1, KRT8P4, NUTM2HP, AIG1P1, COX6CP10, RP11-460B17.1,
GTF3AP1, RP11-109M19.4, RP4-612C19.2, COX7CP1, RP11-356O22.4, AC016909.2, ANP32CP, COX6B1P5, GTF2IP9, MAP2K4P1, PHB1P2, RP11-382D8.3, MROH5, IGSF5, RP11-57B24.2, RP11-478C1.8, DCTN5, AC006116.20, EIF4BP5, COX7A2P1, RP3-406A7.5, TSPAN18, NXF3, ATP2B2, PHF5AP1,
AC127070.1, CTD-2017C7.3, CTC-830E23.1, MYBPH, TRAJ30, RP11-9M16.3, H2AZP4, PIK3C2B, AC007312.3, SNRPGP3, NBPF2P, AC005351.1, GRAP, SNX18P7, RAC1P7, FBXW8, RP11-413N13.1, RP11-101O6.2, GUSBP8, RP3-348I23.3, RP11-624D20.1, COX5BP2, ALG3P1, RP3-425C14.6, MT-ND5,
TTC34, ST8SIA3, SYNPR, SPDYE6, HSFX2, ATP6V0CP2, MED1, AC006987.4, CHADL, TPM3P1, AC010132.11, RP11-95I19.2, RP11-438J1.1, CUX1, NAA60, RP11-20I20.1, AC079741.2, RP4-809F4.1, DMRTC1B, RP11-462D18.2, CTAGE14P, SEPTIN7P1, GATA1, CTD-2010I16.1, RPRD2,
SERBP1P4, DDI2, P2RY8, AC012513.4, PHB1P15, DMRTC1, DNM1, DPRXP3, HDAC1P2, TNPO3, THBS3, CCDC183, CTD-2228K2.2, GUCY2EP, CTD-3088G3.4, RP4-592A1.2, RIPOR1, GABRA3, RP11-731C17.1, RP11-206F17.2, AC079753.4, AC005033.6, RP11-296E7.1, YPEL5P2, CTD-2583A14.10,
RP11-459O16.7, GLI2, TRABD2B, GGT8P, THRA, GP1BA, SPATA32, CDIPTOSP, BPIFB9P, MTATP6P24, CCDC28B, RANP9, H1-1, POLHP1, EPN2, RP11-504G3.4, OCLM, RP11-529F4.1, OR7E155P, POTED, RP11-241J12.1, SH3GL1P1, RP11-548K12.12, RP11-831F12.3, CHIAP2,
GABRQ, DADB-127H9.10, DLG4, ATP1B1P1, CCNF, KIF25, MAP4, TSHZ2, TMEM72, CTD-2339M3.1, RP11-201O14.1, TPRXL, MTCO3P2, RPEL1, PIP5K1A, TBX20, CLDN2, GATAD2B, GMPPA, RP11-572M11.2, RP11-328C8.2, BX072566.1, CCNG2P1, PHC1P1, CBX3P5
